# myelofibrosis

Organism: Mus musculus (genes given as human orthologs)
Source: Harmonizome dataset MPO Gene-Phenotype Associations
Set type: phenotype
Association: gene-phenotype associations from phenotyping studies of knockout mice
Measurement: association by various assays depending on phenotype

A myeloma that is located_in the bone marrow which results_in bone marrow being replaced by fibrous (scar) tissue. (Human Disease Ontology, DOID_4971)

Genes (7):
ESR2, STIM1, CLCN7, ARID4A, GATA1, NCOR2, MPIG6B

Link: http://www.informatics.jax.org/searches/Phat.cgi?id=MP:0011747
